Transcription factor: Erg (ETS transcription factor) (part 3 of 4)
Species: Mus musculus
Database: TFLink, small- and large-scale evidence

Targets, continued:
Mmadhc, Mmd, Mme, Mmgt1, Mmgt2, Mmp11, Mmp13, Mmp14, Mmp15, Mmp16, Mmp17, Mmp19, Mmp1b, Mmp2, Mmp24, Mmp28, Mmp3, Mmp7, Mmp8, Mmp9, Mmrn1, Mms19, Mms22l, Mmut, Mn1,
Mnat1, Mnd1, Mndal, Mnmip1, Mns1, Mnt, Moap1, Mob1a, Mob1b, Mob2, Mob3a, Mob3b, Mob3c, Mob4, Mocos, Mocs1, Mocs2, Mocs3, Mogat1, Mogs, Mok, Mon1a, Mon1b, Mon2, Morc2a,
Morc3, Morc4, Morf4l1, Morf4l2, Morn1, Morn2, Morn3, Morn4, Morn5, Mosmo, Mospd1, Mospd2, Mospd3, Mov10, Mpc1, Mpc2, Mpdu1, Mpg, Mphosph10, Mphosph6, Mphosph8, Mphosph9, Mplkip, Mpnd, Mpo,
Mpp1, Mpp3, Mpp7, Mppe1, Mpped2, Mprip, Mpst, Mpv17, Mpv17l, Mpv17l2, Mpz, Mpzl1, Mpzl2, Mpzl3, Mr1, Mrap2, Mras, Mrc1, Mrc2, Mre11a, Mreg, Mrfap1, Mrgbp, Mrgpra6, Mrgpra9,
Mrgpre, Mrgprx2, Mri1, Mrln, Mrm1, Mrm2, Mrm3, Mrnip, Mro, Mroh1, Mroh2a, Mroh4, Mroh5, Mroh6, Mroh7, Mroh8, Mrpl1, Mrpl10, Mrpl11, Mrpl12, Mrpl13, Mrpl14, Mrpl15, Mrpl16, Mrpl17,
Mrpl18, Mrpl19, Mrpl2, Mrpl20, Mrpl21, Mrpl22, Mrpl23, Mrpl24, Mrpl27, Mrpl28, Mrpl3, Mrpl30, Mrpl32, Mrpl33, Mrpl34, Mrpl35, Mrpl36, Mrpl37, Mrpl38, Mrpl39, Mrpl4, Mrpl40, Mrpl41, Mrpl42, Mrpl43,
Mrpl44, Mrpl45, Mrpl46, Mrpl47, Mrpl48, Mrpl49, Mrpl50, Mrpl51, Mrpl52, Mrpl53, Mrpl54, Mrpl55, Mrpl57, Mrpl58, Mrpl9, Mrps10, Mrps11, Mrps12, Mrps14, Mrps15, Mrps16, Mrps17, Mrps18a, Mrps18b, Mrps18c,
Mrps2, Mrps21, Mrps22, Mrps23, Mrps24, Mrps25, Mrps26, Mrps27, Mrps28, Mrps30, Mrps31, Mrps33, Mrps34, Mrps35, Mrps5, Mrps6, Mrps7, Mrps9, Mrrf, Mrs2, Mrtfa, Mrtfb, Mrto4, Ms4a2, Ms4a3,
Ms4a4c, Ms4a5, Ms4a6b, Ms4a6d, Ms4a7, Ms4a8a, Msantd1, Msantd2, Msantd3, Msgn1, Msh2, Msh3, Msh4, Msh5, Msh6, Msi1, Msl1, Msl2, Msl3, Msl3l2, Msmb, Msmo1, Msmp, Msn, Msrb1,
Msrb2, Msrb3, Mst1, Msto1, Mt1, Mt2, Mt3, Mta1, Mta2, Mta3, Mtap, Mtarc2, Mtbp, Mtch1, Mtch2, Mtcl1, Mtcl2, Mtcl3, Mtco1, Mtco2, Mtcp1, Mtdh, Mterf1a, Mterf2, Mterf3,
Mterf4, Mtf1, Mtf2, Mtfmt, Mtfp1, Mtfr1, Mtfr1l, Mtfr2, Mtg1, Mtg2, Mthfd1, Mthfd1l, Mthfd2l, Mthfr, Mthfsd, Mtif2, Mtif3, Mtln, Mtm1, Mtmr1, Mtmr10, Mtmr11, Mtmr12, Mtmr14, Mtmr2,
Mtmr3, Mtmr4, Mtmr6, Mtmr9, Mtnap1, Mtnd1, Mtnd2, Mto1, Mtor, Mtpap, Mtpn, Mtr, Mtres1, Mtrex, Mtrf1l, Mtrr, Mtss1, Mtss2, Mttp, Mturn, Mtus1, Mtus2, Mtx1, Mtx2, Mtx3,
Muc1, Muc21, Mul1, Mus81, Mustn1, Mutyh, Mvb12a, Mvb12b, Mvd, Mvk, Mvp, Mx2, Mxd1, Mxd3, Mxd4, Mxi1, Mxra7, Mxra8, Myadm, Myb, Mybbp1a, Mybl2, Mybpc2, Myc, Mycbp,
Mycbp2, Mycl, Mycn, Myct1, Myd88, Mydgf, Myef2, Myg1, Myh10, Myh11, Myh14, Myh9, Myl12a, Myl12b, Myl4, Myl6, Myl6b, Myl9, Mylip, Mylk, Mylk3, Mylpf, Mynn, Myo10, Myo15b,
Myo18a, Myo19, Myo1b, Myo1c, Myo1d, Myo1e, Myo1f, Myo1g, Myo1h, Myo5a, Myo5b, Myo6, Myo7a, Myo9a, Myo9b, Myof, Myom3, Myorg, Myot, Mypop, Myrf, Myrip, Mysm1, Myt1l, Myzap,
Mzf1, Mzt1, Mzt2, N4bp1, N4bp2, N4bp2l1, N4bp2l2, N4bp3, Naa10, Naa12, Naa15, Naa16, Naa20, Naa25, Naa30, Naa35, Naa38, Naa40, Naa50, Naa60, Naaa, Nab1, Nab2, Nabp1, Nabp2,
Nacc1, Nacc2, Nadk, Nadk2, Nadsyn1, Nae1, Naf1, Naga, Nagk, Naglu, Nagpa, Naif1, Naip2, Naip5, Naip6, Nalf1, Nalf2, Nampt, Nanos1, Nanp, Nans, Nap1l1, Nap1l3, Nap1l4, Napa,
Napepld, Napg, Naprt, Napsa, Narf, Nars1, Nars2, Nasp, Nat10, Nat14, Nat2, Nat8f1, Nat8f4, Nat9, Natd1, Nav1, Nav2, Nav3, Naxd, Naxe, Nbas, Nbdy, Nbea, Nbeal1, Nbeal2,
Nbn, Nbr1, Ncald, Ncam1, Ncam2, Ncapd2, Ncapg, Ncapg2, Ncaph, Ncaph2, Ncbp1, Ncbp2, Ncbp2as2, Ncbp3, Nccrp1, Ncdn, Nceh1, Ncf1, Ncf2, Ncf4, Nck1, Nck2, Nckap1, Nckap1l, Nckap5,
Nckap5l, Nckipsd, Ncln, Ncmap, Ncoa1, Ncoa2, Ncoa4, Ncoa5, Ncoa6, Ncoa7, Ncor2, Ncr1, Ncstn, Ndc1, Ndc80, Nde1, Ndel1, Ndfip1, Ndfip2, Ndnf, Ndor1, Ndrg1, Ndrg3, Ndrg4, Ndufa1,
Ndufa10, Ndufa11, Ndufa12, Ndufa13, Ndufa2, Ndufa3, Ndufa5, Ndufa6, Ndufa7, Ndufa8, Ndufa9, Ndufab1, Ndufaf1, Ndufaf2, Ndufaf3, Ndufaf4, Ndufaf5, Ndufaf6, Ndufaf7, Ndufaf8, Ndufb10, Ndufb11, Ndufb2, Ndufb3, Ndufb4,
Ndufb5, Ndufb6, Ndufb7, Ndufb8, Ndufb9, Ndufc1, Ndufc2, Ndufs1, Ndufs2, Ndufs3, Ndufs4, Ndufs5, Ndufs6, Ndufs7, Ndufs8, Ndufv1, Ndufv2, Ndufv3, Necab2, Necab3, Necap1, Necap2, Nectin1, Nectin2, Nectin3,
Nectin4, Nedd1, Nedd4, Nedd4l, Nedd8, Nedd9, Nefh, Negr1, Neil1, Neil2, Neil3, Nek1, Nek11, Nek2, Nek3, Nek4, Nek6, Nek7, Nek8, Nek9, Nelfa, Nelfb, Nelfcd, Nelfe, Nemf,
Nemp1, Nemp2, Nenf, Nes, Net1, Neto1, Neu1, Neu2, Neu3, Neurl1b, Neurl2, Neurl3, Neurl4, Neurod4, Nexmif, Nexn, Nf1, Nf2, Nfam1, Nfat5, Nfatc2, Nfatc2ip, Nfatc3, Nfe2l1, Nfe2l2,
Nfe2l3, Nfia, Nfib, Nfic, Nfil3, Nfix, Nfkb1, Nfkb2, Nfkbia, Nfkbib, Nfkbid, Nfkbie, Nfkbil1, Nfkbiz, Nfrkb, Nfs1, Nfu1, Nfx1, Nfxl1, Nfya, Nfyb, Nfyc, Ngdn, Ngef, Ngf,
Ngly1, Ngp, Ngrn, Nhej1, Nherf1, Nherf2, Nhlrc1, Nhlrc2, Nhlrc3, Nhp2, Nhs, Nhsl1, Niban1, Niban2, Niban3, Nicn1, Nif3l1, Nifk, Nim1k, Nin, Ninj1, Ninj2, Ninl, Nip7, Nipa2,
Nipal1, Nipal2, Nipal3, Nipbl, Nipsnap1, Nipsnap2, Nipsnap3a, Nipsnap3b, Nisch, Nit1, Nit2, Nkain1, Nkain2, Nkap, Nkapd1, Nkapl, Nkd1, Nkd2, Nkg7, Nkiras1, Nkiras2, Nkpd1, Nkrf, Nktr, Nkx1-1,
Nkx2-1, Nkx3-1, Nkx6-2, Nle1, Nlgn1, Nlgn2, Nlk, Nln, Nlrc3, Nlrc4, Nlrp10, Nlrp12, Nlrp1a, Nlrp1b, Nlrp3, Nlrx1, Nmb, Nmbr, Nmd3, Nme1, Nme2, Nme3, Nme4, Nme5, Nme6,
Nme7, Nme8, Nme9, Nmi, Nmnat1, Nmnat2, Nmnat3, Nmral1, Nmrk1, Nmt1, Nmt2, Nnmt, Nnt, Noa1, Noazfp, Nob1, Nobox, Noc2l, Noc3l, Noc4l, Noct, Nod1, Nod2, Nol10, Nol11,
Nol12, Nol3, Nol4, Nol4l, Nol6, Nol7, Nol8, Nol9, Nolc1, Nom1, Nomo1, Nono, Nop10, Nop14, Nop16, Nop2, Nop53, Nop56, Nop58, Nop9, Nopchap1, Nos1ap, Nos3, Nosip, Nostrin,
Notch1, Notch3, Notch4, Notum, Nova1, Nox4, Noxo1, Npas2, Npat, Npc1, Npc2, Npcd, Npdc1, Npepl1, Npepps, Npff, Npffr2, Nphp1, Nphp3, Nphp4, Nphs2, Npl, Nploc4, Npm1, Npm3,
Npnt, Npr1, Npr2, Npr3, Nprl2, Nprl3, Nptn, Nptx2, Nqo1, Nqo2, Nr0b2, Nr1d1, Nr1d2, Nr1h2, Nr1h3, Nr1i2, Nr2c1, Nr2c2, Nr2c2ap, Nr2f1, Nr2f2, Nr2f6, Nr3c2, Nr4a1, Nr4a2,
Nr4a3, Nr6a1, Nradd, Nrarp, Nras, Nrbf2, Nrbp1, Nrcam, Nrdc, Nrde2, Nrep, Nrf1, Nrg1, Nrg2, Nrg4, Nrip1, Nrip3, Nrk, Nrp1, Nrp2, Nrros, Nrtn, Nrxn1, Nrxn2, Nsa2,
Nsd2, Nsd3, Nsdhl, Nsf, Nsfl1c, Nsg1, Nsg2, Nsl1, Nsmaf, Nsmce1, Nsmce2, Nsmce3, Nsmce4a, Nsmf, Nsrp1, Nsun2, Nsun3, Nsun4, Nsun5, Nsun6, Nsun7, Nt5c, Nt5c1a, Nt5c2, Nt5c3,
Nt5c3b, Nt5dc1, Nt5dc3, Nt5e, Nt5el, Nt5m, Ntan1, Ntaq1, Nthl1, Ntmt1, Ntn1, Ntn3, Ntn4, Ntng2, Ntpcr, Ntrk1, Ntsr2, Nuak1, Nuak2, Nub1, Nubp1, Nubp2, Nubpl, Nucb1, Nucb2,
Nucks1, Nucleolin, Nudc, Nudcd2, Nudcd3, Nudt1, Nudt12, Nudt13, Nudt14, Nudt16, Nudt16l1, Nudt17, Nudt18, Nudt19, Nudt2, Nudt21, Nudt22, Nudt3, Nudt5, Nudt6, Nudt7, Nudt8, Nudt9, Nuf2, Nufip1,
Nufip2, Nuggc, Numb, Numbl, Nup107, Nup133, Nup153, Nup155, Nup188, Nup205, Nup210, Nup214, Nup35, Nup37, Nup42, Nup43, Nup50, Nup54, Nup58, Nup85, Nup93, Nupr1, Nupr2, Nus1, Nusap1,
Nutf2, Nvl, Nwd1, Nxf1, Nxnl2, Nxpe2, Nxpe3, Nxph3, Nxph4, Nxt1, Nxt2, Nyap1, Nynrin, Oacyl, Oaf, Oard1, Oas1a, Oas1b, Oas1c, Oas1g, Oas2, Oas3, Oasl1, Oasl2, Oat,
Oaz1, Oaz2, Obi1, Ocel1, Ociad1, Ociad2, Ocln, Ocrl, Odad1, Odad3, Odad4, Odaph, Odc1, Odf2, Odf2l, Odr4, Ofcc1, Ofd1, Oga, Ogdh, Ogdhl, Ogfod1, Ogfod2, Ogfod3, Ogfr,
Ogfrl1, Ogg1, Ogt, Oip5, Oit3, Ola1, Olfm1, Olfm3, Olfml2b, Olfml3, Olr1, Oma1, Onecut1, Onecut3, Opa1, Opa3, Opcml, Ophn1, Oplah, Opn3, Oprd1, Optn, Or10aa1, Or10ak16, Or11m3,
Or12j3, Or2n1d, Or2t47, Or2v1, Or4c3, Or51k2, Or52e18, Or5ak4, Or9a7, Orai1, Orai2, Orai3, Orc1, Orc2, Orc3, Orc4, Orc5, Orc6, Orm3, Ormdl1, Ormdl2, Ormdl3, Os9, Osbp, Osbpl10,
Osbpl11, Osbpl1a, Osbpl2, Osbpl3, Osbpl5, Osbpl6, Osbpl7, Osbpl8, Osbpl9, Oscp1, Oser1, Osgep, Osgepl1, Osgin1, Osgin2, Osm, Osmr, Osr2, Ost4, Ostc, Ostf1, Ostm1, Otop1, Otop2, Otos,
Otub1, Otub2, Otud1, Otud3, Otud4, Otud5, Otud6b, Otud7b, Otulin, Otulinl, Otx1, Ovca2, Ovol1, Ovol2, Oxa1l, Oxct1, Oxld1, Oxnad1, Oxr1, Oxsm, Oxsr1, Oxtr, P2rx1, P2rx2, P2rx3,
P2rx4, P2rx6, P2rx7, P2ry12, P2ry13, P2ry14, P2ry2, P2ry6, P3h1, P3h2, P3h3, P3h4, P4ha1, P4ha2, P4hb, P4htm, Pa2g4, Pabir1, Pabir2, Pabpc1, Pabpc1l, Pabpc4, Pabpc4l, Pabpn1, Pacc1,
Pacrg, Pacrgl, Pacs1, Pacs2, Pacsin2, Pacsin3, Padi3, Padi4, Paf1, Pafah1b1, Pafah1b2, Pafah1b3, Pafah2, Pag1, Pagr1a, Pagr1b, Paics, Paip1, Paip2, Paip2b, Pak1, Pak1ip1, Pak2, Pak4, Pak6,
Pakap, Palb2, Pald1, Palld, Palm, Palm3, Palmd, Pals1, Pals2, Pam, Pam16, Pan2, Pan3, Pank1, Pank2, Pank3, Pank4, Panx1, Paox, Papln, Papola, Papolg, Papss1, Paqr3, Paqr4,
Paqr5, Paqr6, Paqr7, Paqr8, Paqr9, Pard3, Pard3b, Pard6a, Pard6b, Parg, Park7, Parl, Parm1, Parn, Parp10, Parp11, Parp12, Parp14, Parp16, Parp2, Parp3, Parp4, Parp6, Parp8, Parp9,
Parpbp, Pars2, Parva, Parvb, Parvg, Pask, Pate2, Pate4, Pate9, Patj, Patl1, Patz1, Pawr, Pax2, Pax3, Pax5, Pax6, Pax8, Paxbp1, Paxip1, Paxx, Pbdc1, Pbk, Pbld1, Pbld2,
Pbrm1, Pbsn, Pbx1, Pbx2, Pbx3, Pbx4, Pbxip1, Pcbd1, Pcbd2, Pcbp1, Pcbp2, Pcbp3, Pcbp4, Pcca, Pccb, Pcdh1, Pcdh12, Pcdh19, Pcdh7, Pcdhb22, Pcdhga4, Pcdhgb1, Pcdhgb2, Pcdhgb6, Pcdhgb7,
Pcdhgc3, Pcdhgc4, Pced1a, Pced1b, Pcf11, Pcgf1, Pcgf2, Pcgf3, Pcgf5, Pcgf6, Pcid2, Pcif1, Pck2, Pclo, Pcm1, Pcmt1, Pcmtd1, Pcmtd2, Pcna, Pcnp, Pcnt, Pcnx1, Pcnx3, Pcnx4, Pcolce,
Pcp4l1, Pcsk4, Pcsk5, Pcsk7, Pctp, Pcx, Pcyox1, Pcyox1l, Pcyt1a, Pcyt1b, Pcyt2, Pdap1, Pdcd10, Pdcd11, Pdcd2, Pdcd2l, Pdcd4, Pdcd5, Pdcd6, Pdcd6ip, Pdcd7, Pdcl, Pdcl3, Pde10a, Pde12,
Pde1a, Pde1b, Pde1c, Pde3b, Pde4a, Pde4b, Pde4c, Pde4d, Pde4dip, Pde5a, Pde6d, Pde7a, Pde7b, Pde8a, Pde8b, Pde9a, Pdf, Pdgfa, Pdgfb, Pdgfd, Pdgfra, Pdhb, Pdia3, Pdia4, Pdia5,
Pdia6, Pdik1l, Pdk1, Pdk2, Pdk3, Pdk4, Pdlim1, Pdlim2, Pdlim4, Pdlim5, Pdlim7, Pdp1, Pdp2, Pdpk1, Pdpr, Pdrg1, Pds5a, Pds5b, Pdss1, Pdss2, Pdxdc1, Pdxk, Pdxp, Pdzd11, Pdzd2,
Pdzd4, Pdzd7, Pdzd8, Pdzd9, Pdzk1, Pdzrn3, Pea15a, Peak1, Pear1, Pebp1, Pecam1, Pecr, Peds1, Pef1, Peg10, Peli1, Peli3, Pelo, Pemt, Pepd, Per1, Per2, Perp, Pes1, Pet100,
Pet117, Pex1, Pex10, Pex11a, Pex11b, Pex11g, Pex12, Pex13, Pex14, Pex16, Pex19, Pex26, Pex3, Pex5, Pex5l, Pex6, Pex7, Pf4, Pfas, Pfdn1, Pfdn2, Pfdn4, Pfdn5, Pfdn6, Pfkfb1,
Pfkfb2, Pfkfb3, Pfkfb4, Pfkl, Pfkm, Pfkp, Pfn1, Pfn2, Pfn4, Pgam1, Pgam5, Pgap1, Pgap2, Pgap3, Pgap4, Pgap6, Pgbd1, Pgbd5, Pgd, Pgf, Pgghg, Pggt1b, Pgk1, Pgls, Pglyrp1,
Pglyrp2, Pgm1, Pgm2, Pgm2l1, Pgm3, Pgp, Pgpep1, Pgr, Pgrmc1, Pgrmc2, Pgs1, Phactr1, Phactr2, Phactr4, Phax, Phb1, Phb2, Phc2, Phc3, Pheta1, Pheta2, Phf1, Phf10, Phf11, Phf12,
Phf13, Phf14, Phf19, Phf2, Phf20, Phf20l1, Phf21a, Phf21b, Phf23, Phf24, Phf3, Phf5a, Phf6, Phf7, Phf8, Phgdh, Phip, Phka1, Phka2, Phkb, Phkg2, Phlda1, Phlda3, Phldb1, Phldb2,
Phldb3, Phlpp1, Phlpp2, Phospho1, Phospho2, Phpt1, Phrf1, Phtf1, Phtf2, Phxr2, Phxr4, Phyh, Phyhd1, Phykpl, Pi16, Pi4k2a, Pi4k2b, Pi4ka, Pi4kb, Pianp, Pias1, Pias2, Pias3, Pias4, Pibf1,
Picalm, Pick1, Pid1, Pidd1, Pierce2, Piezo1, Piezo2, Piga, Pigb, Pigc, Pigf, Pigg, Pigh, Pigk, Pigl, Pigm, Pign, Pigo, Pigp, Pigq, Pigr, Pigs, Pigt, Pigu, Pigv,
Pigw, Pigx, Pigyl, Pigz, Pih1d1, Pih1d2, Pik3ap1, Pik3c2a, Pik3c2b, Pik3c2g, Pik3c3, Pik3ca, Pik3cb, Pik3cd, Pik3cg, Pik3ip1, Pik3r1, Pik3r2, Pik3r3, Pik3r4, Pik3r5, Pik3r6, Pikfyve, Pilra, Pilrb2,
Pim2, Pim3, Pimreg, Pin1, Pin4, Pink1, Pinlyp, Pinx1, Pip4k2a, Pip4k2b, Pip4k2c, Pip4p1, Pip4p2, Pip5k1a, Pip5k1b, Pip5k1c, Pipox, Pisd, Pithd1, Pitpna, Pitpnb, Pitpnc1, Pitpnm1, Pitpnm2, Pitpnm3,
Pitrm1, Pitx2, Pitx3, Pja1, Pja2, Pjvk, Pkd1, Pkd1l2, Pkd2, Pkd2l2, Pkdcc, Pkdrej, Pkhd1, Pkia, Pkib, Pkig, Pkm, Pkmyt1, Pkn1, Pkn2, Pkn3, Pknox1, Pkp1, Pkp2, Pkp3,
Pkp4, Pla1a, Pla2g12a, Pla2g15, Pla2g2c, Pla2g2e, Pla2g4a, Pla2g4b, Pla2g4f, Pla2g5, Pla2g6, Pla2g7, Pla2r1, Plaa, Plaat3, Plaat5, Plac1, Plac8, Plag1, Plagl1, Plagl2, Plat, Plau, Plaur, Plbd2,
Plcb1, Plcb2, Plcb3, Plcb4, Plcd1, Plcd3, Plcg1, Plcg2, Plch1, Plcl1, Plcl2, Plcxd1, Plcxd2, Pld1, Pld3, Pld4, Pld6, Plec, Plek, Plek2, Plekha1, Plekha2, Plekha3, Plekha4, Plekha5,
Plekha7, Plekha8, Plekhb1, Plekhb2, Plekhd1, Plekhf1, Plekhf2, Plekhg1, Plekhg2, Plekhg3, Plekhg4, Plekhg5, Plekhh1, Plekhh2, Plekhh3, Plekhj1, Plekhm1, Plekhm2, Plekhm3, Plekho1, Plekho2, Plekhs1, Plet1, Plgrkt, Plin2,
Plin3, Plk1, Plk2, Plk3, Plk4, Pllp, Plod2, Plod3, Plp2, Plpbp, Plpp1, Plpp2, Plpp3, Plpp5, Plpp6, Plppr2, Plppr3, Plrg1, Pls1, Pls3, Plscr1, Plscr1l1, Plscr2, Plscr3, Plscr4,
Pltp, Plvap, Plxdc1, Plxdc2, Plxna1, Plxna2, Plxna3, Plxna4, Plxnb1, Plxnb2, Plxnb3, Plxnc1, Plxnd1, Pm20d2, Pmaip1, Pmf1, Pml, Pmm1, Pmm2, Pmp22, Pmpca, Pmpcb, Pms1, Pms2, Pnck,
Pnisr, Pnkd, Pnkp, Pnliprp1, Pnliprp2, Pnma1, Pnma2, Pnmt, Pnn, Pno1, Pnp, Pnp2, Pnpla2, Pnpla3, Pnpla6, Pnpla7, Pnpla8, Pnpo, Pnpt1, Pnrc1, Pnrc2, Poc1a, Poc1b, Poc5, Podn,
Podxl, Podxl2, Pof1b, Pofut1, Pofut2, Pofut4, Pogk, Poglut1, Poglut2, Poglut3, Pogz, Pola1, Pola2, Pold1, Pold2, Pold3, Poldip2, Poldip3, Pole, Pole2, Pole3, Pole4, Polg, Polg2, Polh,
Poli, Polk, Poll, Polm, Poln, Polq, Polr1a, Polr1b, Polr1c, Polr1d, Polr1e, Polr1f, Polr1g, Polr1h, Polr1has, Polr2a, Polr2b, Polr2c, Polr2d, Polr2e, Polr2f, Polr2g, Polr2h, Polr2i, Polr2j,
Polr2k, Polr2l, Polr2m, Polr3a, Polr3b, Polr3c, Polr3d, Polr3e, Polr3f, Polr3g, Polr3gl, Polr3h, Polr3k, Polrmt, Pom121, Pomgnt1, Pomgnt2, Pomk, Pomp, Pomt1, Pomt2, Pon2, Pon3, Pop1, Pop4,
Pop5, Pop7, Popdc2, Por, Porcn, Pot1a, Pot1b, Pou2af1, Pou2af3, Pou2f1, Pou2f2, Pou3f2, Pou6f1, Pou6f2, Ppa1, Ppa2, Ppan, Ppara, Ppard, Ppargc1b, Ppat, Ppcdc, Ppcs, Ppdpf, Ppfia1,
Ppfia3, Ppfia4, Ppfibp1, Ppfibp2, Pphln1, Ppia, Ppib, Ppic, Ppid, Ppie, Ppif, Ppig, Ppih, Ppil1, Ppil2, Ppil3, Ppil4, Ppil6, Ppip5k1, Ppip5k2, Ppl, Ppm1a, Ppm1b, Ppm1d, Ppm1f,
Ppm1g, Ppm1h, Ppm1k, Ppm1l, Ppm1m, Ppme1, Ppox, Ppp1ca, Ppp1cb, Ppp1cc, Ppp1r10, Ppp1r11, Ppp1r12a, Ppp1r12b, Ppp1r12c, Ppp1r13b, Ppp1r13l, Ppp1r14a, Ppp1r14b, Ppp1r15a, Ppp1r15b, Ppp1r16a, Ppp1r16b, Ppp1r18, Ppp1r1b,
Ppp1r2, Ppp1r21, Ppp1r26, Ppp1r35, Ppp1r36, Ppp1r37, Ppp1r3b, Ppp1r3c, Ppp1r3d, Ppp1r3e, Ppp1r3f, Ppp1r7, Ppp1r8, Ppp1r9a, Ppp1r9b, Ppp2ca, Ppp2cb, Ppp2r1a, Ppp2r1b, Ppp2r2b, Ppp2r2d, Ppp2r3a, Ppp2r3c, Ppp2r3d, Ppp2r5a,
Ppp2r5b, Ppp2r5c, Ppp2r5d, Ppp2r5e, Ppp3ca, Ppp3cb, Ppp3cc, Ppp3r1, Ppp4c, Ppp4r1, Ppp4r2, Ppp4r3a, Ppp4r3b, Ppp4r4, Ppp5c, Ppp6r1, Ppp6r3, Pprc1, Ppt1, Ppt2, Pptc7, Ppwd1, Ppy, Pqbp1, Pradc1,
Praf2, Prag1, Pram1, Pramel12, Prap1, Prc1, Prcc, Prcd, Prcp, Prdm1, Prdm10, Prdm11, Prdm15, Prdm16, Prdm2, Prdm4, Prdm5, Prdm9, Prdx1, Prdx2, Prdx3, Prdx4, Prdx5, Prdx6, Preb,
Prelid1, Prelid2, Prelid3a, Prelid3b, Prelp, Prep, Prepl, Prex1, Prex2, Prf1, Prickle1, Prickle2, Prickle3, Prickle4, Prim1, Prim2, Primpol, Prkaa1, Prkaa2, Prkab1, Prkab2, Prkaca, Prkacb, Prkag1, Prkag2,
Prkar1a, Prkar1b, Prkar2a, Prkar2b, Prkca, Prkcb, Prkcd, Prkce, Prkch, Prkci, Prkcq, Prkcsh, Prkcz, Prkd2, Prkdc, Prkg1, Prkn, Prkra, Prkrip1, Prkx, Prl6a1, Prl7b1, Prlhr, Prlr, Prmt2,
Prmt3, Prmt5, Prmt6, Prmt7, Prmt9, Prn, Prnd, Prnp, Prob1, Proc, Procr, Prokr1, Prokr2, Prom1, Prom2, Prorp, Prorsd1, Pros1, Proser1, Proser2, Proser3, Prox1, Prpf18, Prpf19, Prpf3,
Prpf31, Prpf38a, Prpf38b, Prpf39, Prpf4, Prpf40a, Prpf40b, Prpf4b, Prpf6, Prpf8, Prps1, Prps1l3, Prps2, Prpsap1, Prpsap2, Prr12, Prr13, Prr14, Prr14l, Prr15, Prr15l, Prr29, Prr3, Prr5l, Prr7,
Prr9, Prrc1, Prrc2a, Prrc2b, Prrc2c, Prrg1, Prrg2, Prrg4, Prrt1b, Prrt2, Prrx1, Prss16, Prss27, Prss34, Prss36, Prss38, Prss43, Prss46, Prss48, Prss52, Prss53, Prss57, Prss8, Prtn3, Prune1,
Prune2, Prx, Prxl2a, Prxl2b, Prxl2c, Psap, Psat1, Psd, Psd3, Psd4, Psen1, Psen2, Psenen, Psip1, Pskh1, Psma1, Psma2, Psma3, Psma4, Psma5, Psma6, Psma7, Psmb1, Psmb2, Psmb3,
Psmb4, Psmb5, Psmb6, Psmb7, Psmb8, Psmc1, Psmc2, Psmc3, Psmc3ip, Psmc4, Psmc5, Psmc6, Psmd1, Psmd10, Psmd11, Psmd12, Psmd13, Psmd14, Psmd2, Psmd3, Psmd4, Psmd5, Psmd6, Psmd7, Psmd8,
Psmd9, Psme1, Psme2, Psme3, Psme3ip1, Psme4, Psmf1, Psmg1, Psmg2, Psmg3, Psmg4, Psors1c2, Pspc1, Psph, Pstk, Pstpip1, Pstpip2, Ptafr, Ptbp1, Ptbp2, Ptbp3, Ptcd1, Ptcd2, Ptcd3, Ptch1,
Ptdss1, Ptdss2, Pten, Pter, Ptger2, Ptger3, Ptger4, Ptges, Ptges2, Ptges3, Ptges3l, Ptgfrn, Ptgir, Ptgis, Ptgr1, Ptgr2, Ptgr3, Ptgs1, Ptgs2, Pth1r, Ptk2, Ptk2b, Ptk7, Ptma, Ptms,
Ptov1, Ptp4a1, Ptp4a2, Ptp4a3, Ptpa, Ptpdc1, Ptpn1, Ptpn11, Ptpn12, Ptpn13, Ptpn14, Ptpn18, Ptpn2, Ptpn21, Ptpn22, Ptpn23, Ptpn3, Ptpn4, Ptpn6, Ptpn7, Ptpn9, Ptpra, Ptprb, Ptprc, Ptprcap,
Ptpre, Ptprf, Ptprg, Ptprj, Ptprk, Ptprm, Ptprn2, Ptprs, Ptpru, Ptrh1, Ptrh2, Ptrhd1, Pts, Pttg1, Pttg1ip, Puf60, Pum2, Pum3, Pura, Purb, Purg, Pus1, Pus10, Pus3, Pus7,
Pus7l, Pusl1, Pvalb, Pvr, Pwp1, Pwp2, Pwwp2a, Pwwp2b, Pwwp3a, Pwwp3b, Pxdc1, Pxdn, Pxk, Pxmp2, Pxmp4, Pxn, Pxylp1, Pycard, Pycr1, Pycr2, Pycr3, Pygb, Pygl, Pygo1, Pygo2,
Pym1, Pyroxd1, Pyroxd2, Pyurf, Pzp2, Qars1, Qdpr, Qki, Qng1, Qpct, Qpctl, Qrfp, Qrfprl, Qrich1, Qrich2, Qrsl1, Qser1, Qsox1, Qsox2, Qtgal, Qtman, Qtrt1, Qtrt2, R3hcc1, R3hcc1l,
R3hdm1, R3hdm2, R3hdm4, Rab10, Rab11a, Rab11b, Rab11fip1, Rab11fip2, Rab11fip3, Rab11fip4, Rab11fip5, Rab12, Rab13, Rab14, Rab15, Rab17, Rab18, Rab19, Rab1a, Rab1b, Rab20, Rab21, Rab22a, Rab23, Rab24,
Rab25, Rab26, Rab27a, Rab28, Rab29, Rab2a, Rab2b, Rab30, Rab31, Rab32, Rab33b, Rab34, Rab35, Rab36, Rab37, Rab38, Rab39a, Rab3a, Rab3c, Rab3d, Rab3gap1, Rab3gap2, Rab3il1, Rab3ip, Rab40b,
Rab40c, Rab42, Rab43, Rab4a, Rab4b, Rab5a, Rab5b, Rab5c, Rab5if, Rab6a, Rab6b, Rab7, Rab7b, Rab8a, Rab8b, Rab9, Rab9b, Rabac1, Rabep1, Rabep2, Rabepk, Rabgap1, Rabgap1l, Rabgef1, Rabggta,
Rabggtb, Rabif, Rabl2, Rabl3, Rabl6, Rac1, Rac2, Rac3, Racgap1, Rack1, Rad1, Rad17, Rad18, Rad21, Rad23a, Rad23b, Rad50, Rad51, Rad51ap1, Rad51b, Rad51c, Rad51d, Rad52, Rad54b, Rad54l,
Rad54l2, Rad9a, Rad9b, Radil, Rae1, Raet1e, Raf1, Rai1, Rai14, Rai2, Rala, Ralb, Ralbp1, Ralgapa1, Ralgapa2, Ralgapb, Ralgds, Ralgps1, Ralgps2, Raly, Ramac, Ramacl, Ramp1, Ramp2, Ran,
Ranbp1, Ranbp10, Ranbp17, Ranbp2, Ranbp3, Ranbp6, Ranbp9, Rangap1, Rangrf, Rap1a, Rap1b, Rap1gap, Rap1gap2, Rap1gds1, Rap2a, Rap2c, Rapgef1, Rapgef2, Rapgef3, Rapgef4, Rapgef5, Rapgef6, Rapgefl1, Raph1, Rapsn,
Rara, Rarb, Rarg, Rarres1, Rarres2, Rars1, Rars2, Rasa1, Rasa2, Rasa3, Rasa4, Rasal1, Rasal2, Rasal3, Rasd1, Rasd2, Rasef, Rasgef1b, Rasgef1c, Rasgrf1, Rasgrf2, Rasgrp1, Rasgrp2, Rasgrp3, Rasgrp4,
Rasip1, Rasl10a, Rasl11a, Rasl11b, Rasl12, Rasl2-9, Rassf1, Rassf10, Rassf2, Rassf3, Rassf4, Rassf5, Rassf6, Rassf7, Rassf8, Rassf9, Raver1, Raver2, Rb1, Rb1cc1, Rbak, Rbbp4, Rbbp5, Rbbp6, Rbbp7,
Rbbp8, Rbbp8nl, Rbbp9, Rbck1, Rbfa, Rbfox2, Rbis, Rbks, Rbl1, Rbl2, Rbm10, Rbm11, Rbm12, Rbm12b1, Rbm12b2, Rbm14, Rbm15, Rbm15b, Rbm17, Rbm18, Rbm19, Rbm22, Rbm25, Rbm26, Rbm27,
Rbm3, Rbm33, Rbm34, Rbm38, Rbm39, Rbm4, Rbm41, Rbm42, Rbm43, Rbm45, Rbm46, Rbm47, Rbm48, Rbm4b, Rbm5, Rbm6, Rbm7, Rbm8a, Rbms1, Rbms2, Rbms3, Rbmx, Rbmx2, Rbmxl1, Rbp2,
Rbpj, Rbpjl, Rbpms, Rbpms2, Rbsn, Rbx1, Rc3h1, Rc3h2, Rcan1, Rcan3, Rcbtb1, Rcbtb2, Rcc1, Rcc1l, Rcc2, Rccd1, Rce1, Rchy1, Rcl1, Rcn1, Rcn2, Rcn3, Rcor1, Rcor2, Rcor3,
Rcsd1, Rdh1, Rdh10, Rdh11, Rdh12, Rdh13, Rdh14, Rdh16f1, Rdh5, Rdm1, Rdx, Reck, Recql, Recql4, Recql5, Reep1, Reep2, Reep3, Reep4, Reep5, Reep6, Rela, Relb, Relch, Rell1,
Rell2, Reln, Relt, Repin1, Reps1, Reps2, Rer1, Rere, Rerg, Resf1, Rest, Retreg1, Retreg2, Retreg3, Retsat, Rev1, Rev3l, Rex1bd, Rexo1, Rexo2, Rexo4, Rexo5, Rfc1, Rfc2, Rfc3,
Rfc4, Rfc5, Rfesd, Rffl, Rfk, Rflnb, Rfng, Rft1, Rftn1, Rftn2, Rfwd3, Rfx1, Rfx2, Rfx3, Rfx5, Rfx7, Rfxank, Rfxap, Rgcc, Rgl1, Rgl2, Rgl3, Rgma, Rgmb, Rgp1,
Rgs1, Rgs10, Rgs11, Rgs12, Rgs14, Rgs16, Rgs18, Rgs19, Rgs2, Rgs20, Rgs3, Rgs7bp, Rgs9, Rgs9bp, Rgsl1, Rhbdd1, Rhbdd2, Rhbdd3, Rhbdf1, Rhbdf2, Rhbdl2, Rhbg, Rhd, Rheb, Rhebl1,
Rhno1, Rhoa, Rhob, Rhobtb1, Rhobtb2, Rhobtb3, Rhoc, Rhod, Rhof, Rhog, Rhoh, Rhoj, Rhoq, Rhot1, Rhot2, Rhou, Rhov, Rhpn2, Ribc1, Ric1, Ric3, Ric8a, Ric8b, Rictor, Rida,
Rif1, Rigi, Rilp, Rilpl1, Rilpl2, Rimkla, Rimklb, Rims2, Rims3, Rims4, Rin1, Rin2, Rin3, Ring1, Rinl, Rint1, Riok1, Riok2, Riok3, Riox1, Riox2, Ripk1, Ripk2, Ripk3, Ripk4,
Ripor1, Ripor2, Ripor3, Ripply2, Ripply3, Rit1, Rita1, Rlf, Rlim, Rmc1, Rmdn1, Rmdn3, Rmi1, Rmi2, Rmnd1, Rmnd5a, Rmnd5b, Rmp64, Rnase1, Rnase12, Rnase4, Rnase6, Rnaseh1, Rnaseh2a, Rnaseh2b,
Rnaseh2c, Rnasel, Rnaset2a, Rnaset2b, Rnd1, Rnd2, Rnd3, Rnf10, Rnf103, Rnf11, Rnf111, Rnf113a1, Rnf113a2, Rnf114, Rnf115, Rnf121, Rnf122, Rnf123, Rnf126, Rnf128, Rnf13, Rnf130, Rnf135, Rnf139, Rnf14,
Rnf141, Rnf144a, Rnf144b, Rnf145, Rnf146, Rnf149, Rnf150, Rnf152, Rnf157, Rnf166, Rnf167, Rnf168, Rnf169, Rnf170, Rnf181, Rnf182, Rnf183, Rnf185, Rnf186, Rnf187, Rnf19a, Rnf2, Rnf20, Rnf207, Rnf208,
Rnf213, Rnf214, Rnf215, Rnf216, Rnf217, Rnf220, Rnf224, Rnf225, Rnf227, Rnf24, Rnf25, Rnf26, Rnf31, Rnf32, Rnf34, Rnf38, Rnf4, Rnf40, Rnf41, Rnf44, Rnf5, Rnf6, Rnf7, Rnf8, Rnft1,
Rnft2, Rngtt, Rnh1, Rnls, Rnmt, Rnpc3, Rnpep, Rnpepl1, Rnps1, Ro60, Robo1, Robo3, Robo4, Rock1, Rock2, Rogdi, Rom1, Romo1, Ropn1l, Ror1, Rora, Rorb, Rorc, Rp2, Rp9,
Rpa1, Rpa3, Rpap1, Rpap2, Rpap3, Rpe, Rpf1, Rpf2, Rpgr, Rpgrip1, Rpgrip1l, Rph3a, Rph3al, Rpia, Rpl10, Rpl10a, Rpl11, Rpl12, Rpl13, Rpl13a, Rpl14, Rpl15, Rpl17, Rpl18, Rpl18a,
Rpl19, Rpl21, Rpl22, Rpl22l1, Rpl23, Rpl23a, Rpl24, Rpl26, Rpl27, Rpl27a, Rpl28, Rpl29, Rpl3, Rpl30, Rpl31, Rpl32, Rpl34, Rpl35, Rpl35a, Rpl36, Rpl36a, Rpl37, Rpl37a, Rpl38, Rpl39,
Rpl4, Rpl41, Rpl5, Rpl6, Rpl7, Rpl7a, Rpl7l1, Rpl8, Rpl9, Rplp0, Rplp1, Rplp2, Rpn1, Rpn2, Rpp14, Rpp21, Rpp25, Rpp25l, Rpp30, Rpp38, Rpp40, Rprd1a, Rprd1b, Rprd2, Rprm,
Rprml, Rps10, Rps11, Rps12, Rps13, Rps14, Rps15, Rps15a, Rps16, Rps17, Rps18, Rps19, Rps19bp1, Rps2, Rps20, Rps21, Rps23, Rps23rg1, Rps24, Rps25, Rps26, Rps27, Rps27a, Rps27l, Rps28,
Rps29, Rps3, Rps3a1, Rps4x, Rps5, Rps6, Rps6ka1, Rps6ka2, Rps6ka3, Rps6ka4, Rps6ka5, Rps6kb1, Rps6kb2, Rps6kc1, Rps7, Rps8, Rps9, Rpsa, Rptn, Rptor, Rpusd1, Rpusd2, Rpusd3, Rpusd4, Rrad,
Rraga, Rragb, Rragc, Rragd, Rras, Rras2, Rrbp1, Rreb1, Rrm1, Rrm2, Rrm2b, Rrn3, Rrp1, Rrp12, Rrp15, Rrp1b, Rrp36, Rrp7a, Rrp8, Rrp9, Rrs1, Rsad1, Rsad2, Rsbn1, Rsbn1l,
Rsf1, Rsl1, Rsl1d1, Rsl24d1, Rsph1, Rsph10b, Rsph3a, Rsph3b, Rsph9, Rspo3, Rspry1, Rsrc1, Rsrc2, Rsrp1, Rsu1, Rtca, Rtcb, Rtel1, Rtf1, Rtf2, Rtkn, Rtkn2, Rtl5, Rtl6, Rtl8b,
Rtl8c, Rtn3, Rtn4, Rtn4ip1, Rtn4rl1, Rtp3, Rtp4, Rtraf, Rttn, Rubcn, Rufy1, Rufy2, Rufy3, Rufy4, Rundc1, Rundc3a, Rundc3b, Runx1t1, Runx2, Runx3, Rusc1, Rusc2, Rusf1, Ruvbl1, Ruvbl2,
Rwdd1, Rwdd2a, Rwdd2b, Rwdd3, Rwdd4a, Rxra, Rxrb, Rxrg, Rxylt1, Rybp, Ryk, Ryr3, S100a1, S100a10, S100a13, S100a14, S100a16, S100a2, S100a3, S100a4, S100a5, S100a6, S100a8, S100a9, S100pbp,
S1pr1, S1pr2, S1pr3, Saal1, Sac3d1, Sack1a, Sack1b, Sack1d, Sack1g, Sack1h, Sacm1l, Sacs, Sae1, Safb, Safb2, Sall3, Samd1, Samd10, Samd11, Samd13, Samd14, Samd15, Samd4, Samd5, Samd8,
Samd9l, Samhd1, Samm50, Samsn1, Samtor, Sanbr, Sap25, Sap30, Sap30bp, Sap30l, Sapcd2, Sar1a, Sar1b, Saraf, Sardh, Sarnp, Sars1, Sars2, Sart1, Sart3, Sash3, Sass6, Sat1, Sat2, Satb1,
Satb2, Sav1, Saxo2, Saxo6, Saysd1, Sbds, Sbf1, Sbf2, Sbk1, Sbk2, Sbno1, Sbno2, Sc5d, Scaf1, Scaf11, Scaf4, Scaf8, Scai, Scamp1, Scamp2, Scamp3, Scamp4, Scamp5, Scap, Scarb1,
Scarb2, Scarf1, Sccpdh, Scd1, Scd2, Scd4, Scel, Scfd1, Scfd2, Scg3, Scgb1b3, Scgb2b27, Schip1, Scimp, Scin, Sclt1, Scly, Scmh1, Scml4, Scn1b, Scn2a, Scn2b, Scn4b, Scn5a, Scn8a,
Scn9a, Scnm1, Scnn1a, Scnn1b, Scnn1g, Sco1, Sco2, Scp2, Scrib, Scrn1, Scrn2, Scrn3, Scrt1, Scrt2, Scube1, Scube2, Scx, Scyl1, Scyl2, Scyl3, Sdad1, Sdc1, Sdc3, Sdc4, Sdcbp,
Sdcbp2, Sdccag8, Sde2, Sdf2, Sdf2l1, Sdf4, Sdha, Sdhaf2, Sdhaf3, Sdhaf4, Sdhb, Sdhc, Sdhd, Sdk1, Sdk2, Sdr16c5, Sdr39u1, Sdr42e1, Sdsl, Sec11a, Sec11c, Sec13, Sec14l1, Sec14l2, Sec16a,
Sec22a, Sec22b, Sec22c, Sec23a, Sec23b, Sec23ip, Sec24a, Sec24b, Sec24c, Sec24d, Sec31a, Sec61a1, Sec61a2, Sec61b, Sec61g, Sec62, Sec63, Secisbp2, Secisbp2l, Sectm1b, Seh1l, Sel1l, Sel1l3, Selenbp1, Selenbp2,
Selenof, Selenoh, Selenoi, Selenok, Selenom, Selenon, Selenoo, Selenop, Selenos, Selenot, Selenow, Sell, Selp, Selplg, Sem1, Sema3a, Sema3b, Sema3c, Sema3d, Sema3e, Sema3f, Sema3g, Sema4a, Sema4b, Sema4c,
Sema4d, Sema6a, Sema6b, Sema6c, Sema6d, Sema7a, Semg1, Senp1, Senp2, Senp3, Senp5, Senp6, Senp7, Senp8, Sephs1, Sephs2, Sepsecs, Septin1, Septin10, Septin11, Septin12, Septin2, Septin5, Septin6, Septin7,
Septin8, Septin9, Serac1, Serbp1, Serf2, Sergef, Serhl, Serinc1, Serinc2, Serinc3, Serinc4, Serinc5, Serp1, Serp2, Serpina3f, Serpina3g, Serpinb10, Serpinb12, Serpinb1a, Serpinb2, Serpinb3a, Serpinb6a, Serpinb6b, Serpinb7, Serpinb8,
Serpinb9, Serpine1, Serpine2, Serpinf1, Serpinh1, Serpini1, Sertad1, Sertad2, Sertad3, Sertad4, Sesn1, Sesn2, Sesn3, Sestd1, Set, Setbp1, Setd1a, Setd1b, Setd2, Setd3, Setd5, Setd6, Setd7, Setdb2, Setmar,
Setx, Sez6, Sez6l2, Sf1, Sf3a1, Sf3a2, Sf3a3, Sf3b1, Sf3b2, Sf3b3, Sf3b4, Sf3b6, Sfi1, Sfmbt1, Sfpq, Sfr1, Sfswap, Sft2d1, Sft2d2, Sftpb, Sfxn1, Sfxn2, Sfxn3, Sfxn4, Sfxn5
